GNF-PF-3582
Homo sapiens, DGIdb

Targets (8):
- BAZ2B (bromodomain adjacent to zinc finger domain 2B): DTC
- CYP1A2 (cytochrome P450 family 1 subfamily A member 2): DTC
- CYP2C19 (cytochrome P450 family 2 subfamily C member 19): DTC
- CYP2C9 (cytochrome P450 family 2 subfamily C member 9): DTC
- GMNN (geminin DNA replication inhibitor): DTC
- KDM4A (lysine demethylase 4A): DTC
- MAPT (microtubule associated protein tau): DTC
- NFE2L2 (NFE2 like bZIP transcription factor 2): DTC
